Set: skeletal muscle contraction
Species: Homo sapiens
Database: Harmonizome dataset GO Biological Process Annotations 2025
Description: A process in which force is generated within skeletal muscle tissue, resulting in a change in muscle geometry. Force generation involves a chemo-mechanical energy conversion step that is carried out by the actin/myosin complex activity, which generates force through ATP hydrolysis. In the skeletal muscle, the muscle contraction takes advantage of an ordered sarcomeric structure and in most cases it is under voluntary control. (Gene Ontology, GO_0003009)
Link: http://amigo.geneontology.org/amigo/term/GO:0003009
Set type: biological process
Association: gene-biological process associations from curated gene annotations
Measurement: association by literature curation

Genes (20):
- CCDC78 (coiled-coil domain containing 78)
- CHRNA1 (cholinergic receptor nicotinic alpha 1 subunit)
- JSRP1 (junctional sarcoplasmic reticulum protein 1)
- MYH14 (myosin heavy chain 14)
- MYH3 (myosin heavy chain 3)
- MYH7 (myosin heavy chain 7)
- MYH8 (myosin heavy chain 8)
- PVALEF (parvalbumin like EF-hand containing)
- RCSD1 (RCSD domain containing 1)
- STAC (SH3 and cysteine rich domain)
- STAC2 (SH3 and cysteine rich domain 2)
- STAC3 (SH3 and cysteine rich domain 3)
- TCAP (titin-cap)
- TNNC2 (troponin C2, fast skeletal type)
- TNNI1 (troponin I1, slow skeletal type)
- TNNI2 (troponin I2, fast skeletal type)
- TNNI3 (troponin I3, cardiac type)
- TNNT1 (troponin T1, slow skeletal type)
- TNNT3 (troponin T3, fast skeletal type)
- TTR (transthyretin)
